Organism: Homo sapiens
Source: miEAA, miRWalk GO mature

microRNAs (24):
hsa-miR-103a-3p hsa-miR-1180-3p hsa-miR-130b-3p hsa-miR-16-5p hsa-miR-192-5p hsa-miR-193b-3p hsa-miR-19b-1-5p hsa-miR-19b-3p hsa-miR-200b-3p hsa-miR-204-5p hsa-miR-20b-5p hsa-miR-215-5p hsa-miR-218-5p hsa-miR-331-3p hsa-miR-335-5p hsa-miR-375-3p hsa-miR-424-5p hsa-miR-484 hsa-miR-615-3p hsa-miR-744-5p hsa-miR-93-5p hsa-miR-96-5p hsa-miR-98-5p hsa-miR-99b-3p

microRNA set: GO0001945 lymph vessel development
